Disease: mitochondrial complex III deficiency nuclear type 1
Species: Danio rerio
Database: Alliance of Genome Resources disease annotations
Description: A mitochondrial complex III deficiency characterized by onset at birth of lactic acidosis, hypotonia, hypoglycemia, failure to thrive, encephalopathy, and delayed psychomotor development and that has material basis in homozygous or compound heterozygous mutation in the nuclear-encoded BCS1L gene on chromosome 2q35.
Identifier: DOID:0080111
Synonyms: MC3DN1
Parent terms: is a mitochondrial complex III deficiency
Evidence codes: IEA electronic annotation

Associated genes (1):
- bcs1l (BCS1 ubiquinol-cytochrome c reductase complex chaperone): implicated via orthology, IEA based on BCS1 (Sce), BCS1L (Hsa), Bcs1 (Dme), Bcs1l (Mmu)
